Organism: Rattus norvegicus
Source: Gene Ontology annotations
Aspect: biological process
Evidence codes: IEA electronic annotation; ISO sequence orthology; ISS sequence or structural similarity

Genes annotated directly (5):
- Lhx1 (LIM homeobox 1): acts upstream of or within, ISO | involved in, ISS
- Pgap1 (post-GPI attachment to proteins inositol deacylase 1): acts upstream of or within, ISO
- Shh (sonic hedgehog signaling molecule): acts upstream of or within, ISO
- Wnt2b (Wnt family member 2B): involved in, IEA; ISO
- Wnt7b (Wnt family member 7B): involved in, IEA; ISO

Further genes annotated to more specific terms (22):
- Eomes (eomesodermin)
- Nkx2-1 (NK2 homeobox 1)
- Nr2f1 (nuclear receptor subfamily 2, group F, member 1)
- Gli3 (GLI family zinc finger 3)
- Pax6 (paired box 6)
- Six3 (SIX homeobox 3)
- Otx2 (orthodenticle homeobox 2)
- Bmp4 (bone morphogenetic protein 4)
- Gsx2 (GS homeobox 2)
- Adgrg1 (adhesion G protein-coupled receptor G1)
- Dmrta2 (DMRT-like family A2)
- Wnt1 (Wnt family member 1)
- Fgf8 (fibroblast growth factor 8)
- Fezf2 (Fez family zinc finger 2)
- Emx1 (empty spiracles homeobox 1)
- Emx2 (empty spiracles homeobox 2)
- Bmp2 (bone morphogenetic protein 2)
- Tra2b (transformer 2 beta)
- Fezf1 (Fez family zinc finger 1)
- Ttc21b (tetratricopeptide repeat domain 21B)
- Bhlhe22 (basic helix-loop-helix family, member e22)
- Lhx2 (LIM homeobox 2)

GO term: forebrain regionalization
The regionalization process resulting in the creation of areas within the forebrain that will direct the behavior of cell migration in differentiation as the forebrain develops.
Identifier: GO:0021871
Parent terms: is a regionalization; part of forebrain development
Child terms with annotated genes: forebrain anterior/posterior pattern specification (4); forebrain dorsal/ventral pattern formation (7); telencephalon regionalization (16)
